GO term: antimicrobial humoral response
Species: Drosophila melanogaster
Database: Gene Ontology annotations
Description: An immune response against microbes mediated through a body fluid. Examples of this process are seen in the antimicrobial humoral response of Drosophila melanogaster and Mus musculus.
Identifier: GO:0019730
Parent terms: is a humoral immune response; is a defense response to symbiont
Child terms with annotated genes: antibacterial humoral response (33); antifungal humoral response (9); antimicrobial humoral immune response mediated by antimicrobial peptide (3)
Aspect: biological process
Evidence codes: IDA direct assay; IEP expression pattern; IMP mutant phenotype; TAS traceable author statement

Genes annotated directly (7):
- Bbd (Bombardier): involved in, IMP PMID:31998316
- cact (cactus): involved in, IEP PMID:9553105
- GATAe (GATAe): involved in, IMP PMID:17032752
- mbo (members only): involved in, IMP PMID:10921908
- Mef2 (Myocyte enhancer factor 2): involved in, IMP PMID:24075010
- nur (nemuri): involved in, IDA PMID:30705188
- upd3 (unpaired 3): involved in, TAS PMID:14602069

Shown not to apply (1):
18w

Further genes annotated to more specific terms (38):
18w Anp AttA AttB AttC BaraA1 BaraA2 BomBc1 BomS1 BomS2 BomS3 bsk CecA1 CecA2 CecB CecC CG15293 CG43055 Def DptA Dro Drs Dso1 Dso2 GNBP3
hep IKKbeta IM18 imd lectin-24A Lectin-galC1 Mtk Myd88 PGRP-LC PGRP-LF pkaap Rab11 Thor
